SHARPIN (Homo sapiens): relations recorded in curated interaction databases

SHARPIN interacts with ACTR2 (BioGRID) [PMID 28775156]; ACTR3 (BioGRID) [PMID 28775156]; ADIPOQ (BioGRID) [PMID 33961781]; AGO2 (BioGRID) [PMID 34518544]; APEX1 (BioGRID) [PMID 28986522]; ARNT (BioGRID) [PMID 33961781]; ARPC2 (BioGRID) [PMID 28775156]; ATXN2 (BioGRID) [PMID 33961781]; AURKB (BioGRID) [PMID 23443559]; BAG2 (BioGRID) [PMID 28775156]; BAG6 (BioGRID) [PMID 28775156]; BCL10 (IntAct/BioGRID) [PMID 27070702, 35099607]; BCOR (BioGRID) [PMID 33961781]; BDKRB2 (IntAct) [PMID 24211782]; BIRC2 (IntAct) [PMID 27070702]; BIRC3 (IntAct) [PMID 27070702]; CALCOCO2 (BioGRID) [PMID 33815386]; CASP1 (BioGRID) [PMID 32122970]; CBR3 (BioGRID) [PMID 28775156]; CHUK (IntAct/DIP/BioGRID) [PMID 21455180]; CLINT1 (BioGRID) [PMID 28775156]; CSRNP1 (BioGRID) [PMID 33961781]; CTC1 (BioGRID) [PMID 33961781]; CTNNB1 (BioGRID) [PMID 33159601]; CUL3 (BioGRID) [PMID 35563538].
SHARPIN interacts with CWF19L1 (BioGRID) [PMID 33961781]; CYLD (BioGRID) [PMID 26670046, 27591049, 31067453]; DCAF12 (BioGRID) [PMID 28775156, 33961781]; DECR2 (BioGRID) [PMID 28775156]; DHFR (IntAct/BioGRID) [PMID 30561431]; DMWD (BioGRID) [PMID 33961781]; DNAJB4 (IntAct/BioGRID) [PMID 30561431]; EIF4G3 (BioGRID) [PMID 33961781]; EMD (BioGRID) [PMID 28775156]; EPHA2 (BioGRID) [PMID 33961781]; ESR1 (BioGRID) [PMID 29100376]; FAM91A1 (BioGRID) [PMID 33961781]; FMR1 (IntAct/BioGRID) [PMID 21653829]; FXR1 (IntAct/BioGRID) [PMID 21653829]; FZD7 (IntAct/BioGRID) [PMID 30561431]; GCHFR (BioGRID) [PMID 33961781]; GDI1 (IntAct/BioGRID) [PMID 30561431]; GET4 (BioGRID) [PMID 28775156, 33961781]; GPX4 (BioGRID) [PMID 36279464]; GSE1 (BioGRID) [PMID 33961781]; HCCS (BioGRID) [PMID 28775156]; HELZ (BioGRID) [PMID 33961781]; HIPK1 (BioGRID) [PMID 33961781]; HPRT1 (IntAct/BioGRID) [PMID 30561431]; HSPA8 (BioGRID) [PMID 33961781].
SHARPIN interacts with HTT (BioGRID) [PMID 30886048]; IKBKB (IntAct/DIP/BioGRID) [PMID 21455180]; IKBKG (IntAct/DIP/BioGRID) [PMID 21455180, 21709223, 23032186, 23986494, 27893701, 28249776 and 3 more]; IL1A (IntAct) [PMID 21947080]; ITGA1 (BioGRID) [PMID 21947080]; ITGA2 (IntAct/BioGRID) [PMID 21947080, 28775156]; ITGA2B (BioGRID) [PMID 30804189]; ITGA5 (IntAct/BioGRID) [PMID 21947080, 26600301]; ITGAD (BioGRID) [PMID 24210817]; ITGAL (BioGRID) [PMID 24210817, 26600301]; ITGAM (BioGRID) [PMID 24210817]; ITGB1 (IntAct) [PMID 21947080]; ITGB2 (BioGRID) [PMID 26600301]; KRTAP6-2 (IntAct/BioGRID) [PMID 32296183]; KRTAP7-1 (IntAct/BioGRID) [PMID 32296183]; LARP4B (BioGRID) [PMID 33961781]; LDHB (BioGRID) [PMID 28775156]; LIPF (IntAct/BioGRID) [PMID 26186194, 28514442, 33961781]; LMO2 (IntAct/BioGRID) [PMID 28514442, 33961781]; LTBR (IntAct/BioGRID) [PMID 26186194, 28514442, 33961781]; MALT1 (IntAct/BioGRID) [PMID 27070702, 33329596]; MAP3K7 (IntAct/BioGRID) [PMID 30561431]; MDM2 (BioGRID) [PMID 28063307]; MEAK7 (IntAct/BioGRID) [PMID 30561431]; MED12 (BioGRID) [PMID 33961781].
SHARPIN interacts with METTL3 (BioGRID) [PMID 33961781]; MIOS (BioGRID) [PMID 33961781]; MKRN2 (IntAct/BioGRID) [PMID 30561431]; MKRN4P (IntAct/BioGRID) [PMID 30561431]; MOXD1 (IntAct/BioGRID) [PMID 30561431]; MTR (BioGRID) [PMID 28775156]; NAA10 (BioGRID) [PMID 28775156]; NANP (BioGRID) [PMID 28775156]; NCS1 (IntAct/BioGRID) [PMID 30561431]; NEK7 (BioGRID) [PMID 28775156]; NISCH (BioGRID) [PMID 33961781]; NIT1 (BioGRID) [PMID 33961781]; NOD2 (IntAct/BioGRID) [PMID 22607974, 23818254, 26670046]; OR52N4 (BioGRID) [PMID 33961781]; OR52N5 (BioGRID) [PMID 33961781]; ORAI1 (IntAct/BioGRID) [PMID 30561431]; OSGEP (BioGRID) [PMID 28775156]; OTUB1 (BioGRID) [PMID 28775156]; OTULIN (BioGRID) [PMID 23746843, 24726323, 26670046, 27591049, 28919039]; PDLIM7 (BioGRID) [PMID 27903798]; PDPN (IntAct/BioGRID) [PMID 30561431]; PGAM5 (BioGRID) [PMID 28775156]; PHB2 (IntAct/BioGRID) [PMID 30561431]; PPIL3 (BioGRID) [PMID 30348973]; PPP1CA (BioGRID) [PMID 28775156].
SHARPIN interacts with PRDX5 (BioGRID) [PMID 28775156]; PRIM2 (BioGRID) [PMID 33961781]; PRMT5 (BioGRID) [PMID 29227283]; PRTFDC1 (BioGRID) [PMID 28775156]; PSMA1 (BioGRID) [PMID 28775156]; PSMA3 (BioGRID) [PMID 28775156]; PSMA4 (BioGRID) [PMID 28775156]; PSMA6 (BioGRID) [PMID 28775156]; PSMA7 (BioGRID) [PMID 28775156]; PSMB2 (BioGRID) [PMID 28775156]; PSMB3 (BioGRID) [PMID 28775156]; PSMC4 (BioGRID) [PMID 28775156]; PSMD12 (BioGRID) [PMID 28775156]; PSMD13 (BioGRID) [PMID 28775156]; PSMD7 (BioGRID) [PMID 28775156]; PTEN (BioGRID) [PMID 20458142, 25152374, 36192478]; QRICH1 (BioGRID) [PMID 33961781]; RAB18 (BioGRID) [PMID 28775156]; RAB9A (IntAct/BioGRID) [PMID 30561431]; RABGEF1 (IntAct/BioGRID) [PMID 28514442, 33961781]; RABGGTB (BioGRID) [PMID 28775156]; RAD23A (BioGRID) [PMID 33961781]; RBCK1 (IntAct/DIP/BioGRID) [PMID 21455180, 21455181, 21709223, 23032186, 23955153, 24141947 and 11 more]; RIPK1 (DIP) [PMID 23955153]; RNF114 (BioGRID) [PMID 28775156].
SHARPIN interacts with RNF31 (IntAct/DIP/BioGRID) [PMID 21455180, 21455181, 22158122, 22791023, 23032186, 23104095 and 27 more]; RPL23A (BioGRID) [PMID 28775156]; RPS27A (DIP) [PMID 21455181, 22158122]; RPS6 (BioGRID) [PMID 28775156]; RTL6 (IntAct/BioGRID) [PMID 30561431]; S1PR2 (IntAct/BioGRID) [PMID 30561431]; SAMD11 (BioGRID) [PMID 33961781]; SATB2 (BioGRID) [PMID 33961781]; SEMA4G (IntAct/BioGRID) [PMID 30561431]; SHANK1 (BioGRID/HPRD) [PMID 11178875, 12753155]; SHANK2 (BioGRID) [PMID 23897824]; SHANK3 (IntAct/BioGRID) [PMID 21653829]; SKI (BioGRID) [PMID 29227283]; SLC25A11 (BioGRID) [PMID 28775156]; SPATA2 (BioGRID) [PMID 27307491, 27591049]; STEEP1 (BioGRID) [PMID 28775156]; STUB1 (BioGRID) [PMID 28775156]; TAB1 (IntAct/BioGRID) [PMID 30561431]; TAB2 (IntAct/BioGRID) [PMID 30561431]; TCAF1 (BioGRID) [PMID 33961781]; TENM3 (IntAct/BioGRID) [PMID 30561431]; TFAP2C (IntAct) [PMID 24835590]; TIAM1 (IntAct) [PMID 35914814]; TIGAR (BioGRID) [PMID 28775156]; TLR3 (BioGRID) [PMID 27810922].
SHARPIN interacts with TNF (IntAct/DIP/BioGRID) [PMID 23032186, 23032187, 23104095, 23955153, 26670046, 27307491 and 10 more]; TNFAIP3 (IntAct/BioGRID) [PMID 23032186, 30561431]; TNFRSF1A (DIP/BioGRID) [PMID 23746843, 23955153, 27552911, 30420664]; TNIP1 (IntAct/BioGRID) [PMID 30561431]; TNIP2 (IntAct/BioGRID) [PMID 30561431]; TNRC6A (BioGRID) [PMID 34518544]; TPI1 (BioGRID) [PMID 28775156]; TRADD (DIP) [PMID 23955153]; TRAF1 (BioGRID) [PMID 25996949, 27893701]; TRAF2 (DIP) [PMID 23955153]; TRAF3 (IntAct/BioGRID) [PMID 30561431]; TRAF6 (BioGRID) [PMID 36098982]; TRIM33 (BioGRID) [PMID 33961781]; TRIM65 (BioGRID) [PMID 33961781]; TRIP13 (IntAct/BioGRID) [PMID 32296183]; TSNAX (BioGRID) [PMID 28775156]; TUBB8 (BioGRID) [PMID 33961781]; TXN2 (BioGRID) [PMID 21988832]; TXNL1 (BioGRID) [PMID 28775156]; UBA52 (DIP) [PMID 21455181, 22158122]; UBB (DIP) [PMID 21455181, 22158122]; UBC (IntAct/DIP/BioGRID) [PMID 21455181, 22158122, 28190767, 29694895, 35170849]; UBL4A (BioGRID) [PMID 28775156, 33961781]; UEVLD (IntAct/BioGRID) [PMID 30561431]; ULBP3 (IntAct/BioGRID) [PMID 30561431].
SHARPIN interacts with ULK3 (IntAct/BioGRID) [PMID 30561431]; UMAD1 (IntAct/BioGRID) [PMID 30561431]; USP20 (BioGRID) [PMID 30354204]; USP54 (IntAct/BioGRID) [PMID 32296183]; VHL (BioGRID) [PMID 34339558]; VPS37D (IntAct/BioGRID) [PMID 30561431]; WDR11 (BioGRID) [PMID 33961781]; WDR82 (BioGRID) [PMID 28775156]; WRAP53 (BioGRID) [PMID 33961781]; YAP1 (BioGRID) [PMID 31884247]; YOD1 (BioGRID) [PMID 28244869]; ZBP1 (BioGRID) [PMID 36268590]; ZBTB32 (IntAct/BioGRID) [PMID 32296183]; ZCCHC3 (IntAct/BioGRID) [PMID 30561431]; ZNF507 (BioGRID) [PMID 33961781]; ZNF609 (BioGRID) [PMID 33961781]; ZNF703 (BioGRID) [PMID 33961781].
SHARPIN is in a complex with RBCK1 (IntAct/CORUM) [PMID 14681455, 17006537, 19136968, 21455180, 33692228]; RNF31 (IntAct/CORUM) [PMID 14681455, 17006537, 19136968, 21455180, 33692228].